Organism: Homo sapiens
Source: DisGeNET, all sources
Class: Neoplastic Process

Score 0.3 or more (4):
- APC (APC regulator of Wnt signaling pathway)
- ERBB2 (erb-b2 receptor tyrosine kinase 2)
- HIC1 (HIC ZBTB transcriptional repressor 1)
- GDF15 (growth differentiation factor 15)

Score 0.1 to 0.3 (4):
- BLM (BLM RecQ like helicase)
- SDHB (succinate dehydrogenase complex iron sulfur subunit B)
- SDHC (succinate dehydrogenase complex subunit C)
- SDHD (succinate dehydrogenase complex subunit D)

Score below 0.1, mostly text-mined (174):
CTNNB1, EGFR, EGF, FHIT, KRAS, MIR145, CD44, MLH1, MUC2, PDGFRA, PMS2, PTGS2, SST, TP53, KRT20, MIR143, ACVR2A, ADM, AFP, AKT1, ALK, APOBEC1, ASAH1, ATF1, AVP,
BAX, BNIP3, BUB1B, CALR, CASP5, RUNX3, CBL, CCKBR, CD47, ADGRE5, CDH4, CDH17, CDX2, CEACAM5, CHGA, CHI3L1, CLDN4, CPOX, CREB1, DCC, DMD, E2F4, EFNA2, MARK2, EPHA8,
EPHB2, EWSR1, F2R, FAP, FGFR4, FHL1, FHL2, FLI1, FLII, GAST, GH1, CBLIF, GLP1R, GNAS, GRPR, MSH6, HBA1, HBA2, HMGB2, HMGB3, HMOX1, HOXA1, HTC2, ICAM1, IL1B,
IL11, ISL1, KIT, LGALS1, SMAD4, MGMT, CIITA, MSH2, MT-CO2, MUC5AC, NPR3, PEBP1, PAEP, SERPINE1, PDCD1, PDGFRB, ABCB1, PIK3CA, PIK3CB, PIK3CD, PIK3CG, PIP, MAPK7, KLK10, TAS2R38,
PTEN, PTK7, PTPRF, RAB27B, RAD21, RNF2, RPL17, SATB1, CXCL12, SFRP2, SHH, SHMT2, SLC6A3, SNCA, SPINK1, SPINT1, ST14, AURKA, TCF4, TCF7L2, TGFB1, TP73, TPBG, VEGFA, VIP,
VIPR1, WNT2, CXCR4, LGR5, FADD, NR1I2, DCLK1, CELSR1, IQCB1, RASSF2, SPATA2, AGR2, EBP, LILRB1, GADD45G, PRDM5, PKP3, NID2, CRIPTOP6, KLRK1, CIC, EML4, SETD2, ADGRE2, NOX4,
TBX22, GNL3L, FBXW7, SEMA6A, SLC52A2, TLE6, ARHGAP24, MAP1LC3A, IL17F, PWAR1, IL23R, PRR15, NEAT1, MIR139, MIR17, MIR192, MIR204, MIR21, MIR34A, MIR17HG, MIR503, RPL17-C18orf32, KLRC4-KLRK1, MTCO2P12

Disease: Gastrointestinal Neoplasms
UMLS: C0017185
